Organism: Homo sapiens
Source: ChEA3 tissue library, upper GI
Content: genes co-expressed with the factor in samples of this tissue

Co-expressed genes (300):
CYP2C19, CHST13, RP11-118B18.3, RPS12P27, LDHAP5, RP11-814E24.3, CYCSP4, HTR5BP, LRRC31, HILPDA, RHOH, FTLP14, BCL2L15, ZNF549, ARL14, ALDOB, RP11-459A10.1, RBP2, RASSF7, ZNF883, HAVCR1, SAMD7, AC026271.5, ELOVL4, TMEM92,
ARMCX6, APOA4, LGMNP1, SERPINA4, RPS26P13, GUCA1B, P2RY12, SPATA31F1, MPRIPP1, OR13D1, NUS1P3, RP11-173E2.1, ACTN4P1, CYP2D8P, RAP2CP1, GATA4, FSHR, AC104131.1, RHOQP3, RPS13P2, PPIAL4D, AOC1, GJD3, AC093142.2, HNF1A,
AP000563.2, GDPD2, CTD-2158P22.1, UGT2A3, SLC26A1, C1orf53, FAM120A2P, RP11-805F19.4, RP4-675G8.3, CH17-64J14.4, RCC2P4, ANPEP, BMP3, CTD-2036J7.1, RERGL, NRGN, HMGN2P3, HAUS6P1, ERICH5, GOLGA6L10, RP11-295B17.6, HNRNPLP2, SERPINA5, GARIN5A, AGPAT5,
C16orf89, ACE2, KAAG1, RP11-295K3.1, DEF6, RPS4XP22, RP11-101E3.5, MTND4LP30, CTD-2545G14.7, CDC42EP1, MTCO1P12, EEF1A1P38, CDHR5, RPS2P35, DMBT1, MTTP, AC008155.1, CD5, RP11-665C16.9, RNF128, DNAH17, COX7BP2, AC016700.6, RPL19P21, DOCK6,
CLDN12, BTNL3, KCNMB3P1, SLC39A5, PGPEP1L, FABP1, SLAIN1, FOXA2, GP5, MEP1A, PDX1, RPL21P129, GSTA1, ATXN7L3, BAIAP2L2, RP11-51F16.8, F8A2, CGN, FOXO3B, FAR1, SI, SPATA20, SPINK1, ENPP7, MUC3A,
AMZ1, SLC29A2, ZFP36L2, GGT1, DQX1, DBNDD1, SLC30A1, RFLNA, TMEM63C, ABHD6, ANO2, NKX6-3, RPL29P33, GLS2, VGLL1, COX10, PIGG, CARNS1, ISX, TMEM38A, MAML1, CLDN2, SUPT16HP1, HNRNPA3P11, RP11-312J18.5,
PLXNA4, PCDHGA7, CLCA1, FPR3, FAM181B, PHLDA2, SYNE3, APOC3, SCO1, VIT, GIP, RP11-22C11.1, CYSTM1, HPDL, MTHFS, RP11-8J23.1, AC069257.6, GATA6, TIGD6, AKAP3, RP11-49K24.6, TPP1, RPL36P4, PPP1R16B, CD209,
OTC, LPGAT1, CLDND2, MOGAT2, MUC13, AC004967.7, PSG1, CDH17, CTC-543D15.1, FAM197Y7, AC255361.1, FAM197Y3, RPL23AP23, SOST, RP11-514O12.4, SPATA21, RBM10, CECR2, SLC38A4, ENO1P4, SLC6A19, TRIM39, SLC5A1, IHH, DDOST,
RPS3AP22, CAAP1, GPA33, MT1F, NECAP1, APOA1, SVIL2P, EFNA1, SPSB2, UGT2B10, GALNT3, MYO1A, YY1AP1, HNRNPA1P12, ZNF705A, NDUFAF6, FAM47E-STBD1, ZIC2, TCL1B, ERICH4, TBC1D4, SLC44A1, SETDB1, ZC3HC1, CCSER1,
PNMA3, CTD-2583A14.11, ITLN1, NPC1L1, KCNK16, SLC36A1, SH3RF1, PRKAB1, CABLES1, NR2C2, C8orf74, ZNF764, CDR2L, GOLGA6L5P, TMEM82, EGLN3, CTD-2319I12.10, SLC25A28, SOAT2, HFE, TM9SF2, RP11-887P2.3, FBXO31, KCTD10, GOLM1,
NR1I2, MUC17, GCNT1, TSPAN11, HNF4A, RP11-548K23.11, PLA2G12B, LYG1, RNF223, KB-67B5.12, VSIG1, AC090498.1, SULT1E1, TPM3P9, ZNF33B, GJB1, KBTBD4, RNF44, RPL12P13, CTD-2207O23.12, KIF12, CFI, GPR156, PPP1R13B, PBLD,
EIF4EBP3, NIPA1, ZNF783, TOX3, IL6R, LHX6, PRG4, DOCK4, CRTAC1, MARCO, PLCG1, DUSP9, HMGB1P39, CLIC5, MRC1, PKP4, TNXA, DDTL, NFYC, RPS2P24, RPL24P7, LIPH, RPL7P11, ALPI, AOC4P

Transcription factor: CREB3L3 (cAMP responsive element binding protein 3 like 3)
